# protein maturation (GO:0051604)

Organism: Homo sapiens
Source: miEAA, GO Annotations indirect mature

microRNAs (378):
hsa-miR-7160-5p, hsa-miR-4738-5p, hsa-miR-30e-5p, hsa-miR-2276-3p, hsa-miR-6089, hsa-miR-8073, hsa-miR-1272, hsa-miR-4695-5p, hsa-miR-29b-3p, hsa-miR-744-3p, hsa-miR-186-5p, hsa-miR-29a-3p, hsa-miR-4465, hsa-miR-590-3p, hsa-miR-6756-5p, hsa-miR-1185-1-3p, hsa-miR-218-5p, hsa-miR-4710, hsa-miR-4728-5p, hsa-miR-4789-5p, hsa-miR-7855-5p, hsa-miR-1-3p, hsa-miR-1253, hsa-miR-4292, hsa-miR-4251,
hsa-miR-5003-3p, hsa-miR-6770-5p, hsa-miR-33b-3p, hsa-miR-498-5p, hsa-miR-557, hsa-miR-3650, hsa-miR-6885-5p, hsa-miR-526b-5p, hsa-miR-6765-3p, hsa-miR-3136-5p, hsa-miR-6807-5p, hsa-miR-10b-5p, hsa-miR-19b-1-5p, hsa-miR-4640-5p, hsa-miR-4726-5p, hsa-miR-376b-3p, hsa-miR-148b-3p, hsa-miR-377-5p, hsa-miR-4695-3p, hsa-miR-4794, hsa-miR-519e-3p, hsa-miR-6875-5p, hsa-miR-125b-5p, hsa-miR-6742-3p, hsa-miR-6731-5p,
hsa-miR-34a-5p, hsa-miR-6511a-3p, hsa-miR-96-5p, hsa-miR-374a-5p, hsa-miR-5000-5p, hsa-miR-4656, hsa-miR-5588-5p, hsa-miR-146a-5p, hsa-miR-181b-5p, hsa-miR-1304-3p, hsa-miR-484, hsa-miR-15a-5p, hsa-miR-550a-5p, hsa-miR-143-5p, hsa-miR-6855-3p, hsa-miR-3187-5p, hsa-miR-6741-3p, hsa-miR-30c-5p, hsa-miR-5189-3p, hsa-miR-34c-5p, hsa-miR-6890-3p, hsa-miR-30b-5p, hsa-miR-3682-5p, hsa-miR-1285-3p, hsa-miR-519e-5p,
hsa-miR-4758-5p, hsa-miR-6811-3p, hsa-miR-7977, hsa-miR-650, hsa-miR-5787, hsa-miR-193b-3p, hsa-miR-214-3p, hsa-miR-935, hsa-miR-328-5p, hsa-miR-3118, hsa-miR-6508-3p, hsa-miR-127-5p, hsa-miR-148a-5p, hsa-miR-6805-5p, hsa-miR-1277-5p, hsa-miR-26a-5p, hsa-miR-337-3p, hsa-miR-7106-5p, hsa-miR-99b-3p, hsa-miR-192-5p, hsa-miR-190a-3p, hsa-miR-4735-5p, hsa-miR-5682, hsa-miR-103a-3p, hsa-miR-3065-5p,
hsa-miR-2113, hsa-miR-331-3p, hsa-miR-6758-5p, hsa-miR-6838-5p, hsa-miR-6783-5p, hsa-miR-6860, hsa-miR-4793-5p, hsa-miR-4517, hsa-miR-4799-3p, hsa-miR-8485, hsa-miR-651-3p, hsa-miR-148a-3p, hsa-miR-1236-3p, hsa-miR-8055, hsa-miR-3167, hsa-miR-197-3p, hsa-miR-216b-3p, hsa-miR-23a-5p, hsa-miR-6086, hsa-miR-6796-3p, hsa-miR-8085, hsa-miR-7-1-3p, hsa-miR-3929, hsa-miR-4775, hsa-miR-1228-3p,
hsa-miR-215-5p, hsa-miR-5089-3p, hsa-miR-3689b-3p, hsa-miR-3689c, hsa-miR-5011-3p, hsa-miR-615-3p, hsa-miR-5197-3p, hsa-miR-6124, hsa-miR-202-5p, hsa-miR-548s, hsa-miR-3123, hsa-miR-324-5p, hsa-miR-329-3p, hsa-miR-362-3p, hsa-let-7b-3p, hsa-miR-4439, hsa-miR-6780a-5p, hsa-miR-888-5p, hsa-miR-382-5p, hsa-miR-6832-5p, hsa-miR-495-3p, hsa-miR-1256, hsa-miR-6813-3p, hsa-miR-4478, hsa-miR-6739-5p,
hsa-miR-7-5p, hsa-miR-6883-5p, hsa-miR-4638-5p, hsa-miR-664a-5p, hsa-miR-25-5p, hsa-miR-23b-5p, hsa-miR-876-5p, hsa-miR-224-5p, hsa-miR-6513-3p, hsa-miR-6733-5p, hsa-miR-19a-5p, hsa-miR-296-5p, hsa-miR-936, hsa-miR-550a-3-5p, hsa-miR-1225-3p, hsa-miR-4666b, hsa-miR-6515-5p, hsa-miR-744-5p, hsa-miR-329-5p, hsa-miR-122-5p, hsa-miR-1238-5p, hsa-miR-1226-3p, hsa-miR-6785-5p, hsa-miR-4272, hsa-let-7c-5p,
hsa-miR-138-5p, hsa-miR-511-3p, hsa-miR-4666a-3p, hsa-miR-520d-5p, hsa-miR-4505, hsa-miR-196a-5p, hsa-miR-4524b-3p, hsa-miR-411-5p, hsa-miR-412-3p, hsa-miR-98-3p, hsa-miR-1827, hsa-miR-6778-5p, hsa-miR-515-5p, hsa-miR-4649-3p, hsa-miR-98-5p, hsa-miR-6791-5p, hsa-miR-5010-3p, hsa-miR-4712-3p, hsa-miR-3944-5p, hsa-miR-134-5p, hsa-miR-5011-5p, hsa-let-7a-3p, hsa-miR-4720-5p, hsa-miR-655-5p, hsa-miR-7-2-3p,
hsa-miR-665, hsa-miR-8069, hsa-miR-10a-5p, hsa-miR-6852-5p, hsa-miR-4704-3p, hsa-miR-409-3p, hsa-miR-375-3p, hsa-miR-515-3p, hsa-miR-1264, hsa-miR-133a-3p, hsa-miR-485-5p, hsa-miR-15b-5p, hsa-miR-8081, hsa-miR-524-5p, hsa-miR-6779-5p, hsa-miR-1233-3p, hsa-miR-132-3p, hsa-miR-5186, hsa-miR-221-5p, hsa-miR-6746-5p, hsa-miR-3689a-3p, hsa-miR-7849-3p, hsa-miR-940, hsa-let-7f-2-3p, hsa-miR-4485-5p,
hsa-miR-612, hsa-miR-363-3p, hsa-miR-6791-3p, hsa-miR-3941, hsa-miR-432-5p, hsa-miR-381-3p, hsa-miR-1185-2-3p, hsa-miR-580-5p, hsa-miR-27b-3p, hsa-miR-6856-5p, hsa-miR-3153, hsa-miR-3187-3p, hsa-miR-362-5p, hsa-miR-21-5p, hsa-miR-3612, hsa-miR-1233-5p, hsa-miR-6514-3p, hsa-miR-548n, hsa-miR-3925-5p, hsa-miR-6837-3p, hsa-miR-377-3p, hsa-miR-6083, hsa-miR-2115-5p, hsa-miR-939-3p, hsa-miR-5688,
hsa-miR-30d-5p, hsa-miR-2392, hsa-miR-335-3p, hsa-miR-100-3p, hsa-miR-8057, hsa-miR-1281, hsa-miR-4642, hsa-miR-1229-3p, hsa-miR-3680-3p, hsa-miR-5698, hsa-miR-497-5p, hsa-miR-4658, hsa-miR-582-5p, hsa-miR-8077, hsa-miR-6766-5p, hsa-miR-490-3p, hsa-miR-656-3p, hsa-miR-4779, hsa-miR-5695, hsa-miR-194-5p, hsa-miR-597-5p, hsa-miR-885-5p, hsa-miR-335-5p, hsa-miR-1271-3p, hsa-miR-4513,
hsa-miR-30b-3p, hsa-miR-302c-3p, hsa-miR-1273h-5p, hsa-miR-4253, hsa-miR-1343-3p, hsa-let-7b-5p, hsa-miR-4768-3p, hsa-miR-6893-5p, hsa-miR-6754-3p, hsa-miR-5690, hsa-miR-449b-5p, hsa-miR-6516-3p, hsa-miR-195-5p, hsa-miR-106a-5p, hsa-miR-6857-3p, hsa-miR-26b-5p, hsa-miR-449a, hsa-miR-588, hsa-miR-519d-5p, hsa-miR-520f-3p, hsa-miR-223-3p, hsa-miR-424-5p, hsa-miR-8064, hsa-miR-6797-3p, hsa-miR-107,
hsa-miR-767-5p, hsa-miR-4284, hsa-miR-3200-3p, hsa-miR-3689d, hsa-miR-16-5p, hsa-miR-6735-3p, hsa-miR-802, hsa-miR-4307, hsa-miR-592, hsa-miR-6771-5p, hsa-miR-6834-3p, hsa-miR-4524a-3p, hsa-miR-106b-5p, hsa-miR-6871-3p, hsa-miR-205-3p, hsa-miR-376a-3p, hsa-miR-214-5p, hsa-miR-6076, hsa-miR-500b-5p, hsa-let-7f-1-3p, hsa-miR-603, hsa-miR-152-3p, hsa-miR-6515-3p, hsa-miR-30a-5p, hsa-miR-5196-3p,
hsa-let-7a-5p, hsa-miR-4722-5p, hsa-miR-6808-5p, hsa-miR-507, hsa-miR-512-3p, hsa-miR-6799-5p, hsa-miR-4443, hsa-miR-155-5p, hsa-miR-6511b-3p, hsa-miR-4729, hsa-miR-19b-2-5p, hsa-miR-100-5p, hsa-miR-6790-5p, hsa-miR-4477a, hsa-miR-421, hsa-let-7g-5p, hsa-miR-769-3p, hsa-miR-6862-5p, hsa-miR-140-3p, hsa-miR-4286, hsa-miR-221-3p, hsa-miR-4503, hsa-miR-128-3p, hsa-miR-1297, hsa-miR-6823-5p,
hsa-miR-1178-3p, hsa-miR-7159-5p, hsa-miR-1909-5p, hsa-miR-24-3p, hsa-miR-1307-3p, hsa-miR-1322, hsa-miR-660-3p, hsa-miR-6783-3p, hsa-miR-3126-5p, hsa-miR-6829-3p, hsa-miR-300, hsa-miR-5189-5p, hsa-miR-576-3p, hsa-miR-3976, hsa-miR-505-3p, hsa-miR-29c-3p, hsa-miR-4697-3p, hsa-miR-6721-5p, hsa-miR-27a-5p, hsa-miR-562, hsa-miR-6884-5p, hsa-miR-4537, hsa-miR-129-5p, hsa-miR-26a-1-3p, hsa-miR-6499-3p,
hsa-miR-624-3p, hsa-miR-194-3p, hsa-miR-149-3p
